adenomatoid tumor
Xenopus tropicalis, Alliance of Genome Resources disease annotations

A small, circumscribed, benign tumor of the genital tract, composed of small glandlike spaces lined by flattened or cuboidal mesothelium-like cells. (From Dorland, 27th ed)

Identifier: DOID:746
Synonyms: adenomatoid tumors; adenomatoid tumour; benign localised epithelial mesothelioma; benign localized epithelial mesothelioma
Parent terms: is a benign mesothelioma; is a adenoma
Evidence codes: IEA electronic annotation

Associated genes (1):
- traf7 (TNF receptor associated factor 7): implicated via orthology, IEA based on TRAF7 (Hsa)
